microRNA set: O-phospho-L-serine:2-oxoglutarate aminotransferase activity (GO:0004648)
Species: Mus musculus
Database: miEAA, GO Annotations indirect mature

microRNAs (4):
mmu-miR-34b-5p, mmu-miR-450b-3p, mmu-miR-1953, mmu-miR-3100-5p
